# mismatched DNA binding

Organism: Candida albicans SC5314
Source: Gene Ontology annotations
Aspect: molecular function
Evidence codes: IBA biological aspect of ancestor; IEA electronic annotation

Binding to a double-stranded DNA region containing one or more mismatches.

Genes annotated directly: enables, IEA (4):
CAALFM_CR01790CA, CAALFM_CR04120CA, MLH1, PMS1

Genes annotated directly: enables, IEA; IBA (4):
CAALFM_CR03440WA CAALFM_CR03590CA MSH2 MSH6

Identifier: GO:0030983
Synonyms: mispair binding; mispaired DNA binding
Parent terms: is a double-stranded DNA binding
